Set: positive regulation of mRNA metabolic process
Species: Homo sapiens
Database: Harmonizome dataset GO Biological Process Annotations 2025
Description: Any process that activates or increases the frequency, rate or extent of mRNA metabolic process. (Gene Ontology, GO_1903313)
Link: http://amigo.geneontology.org/amigo/term/GO:1903313
Set type: biological process
Association: gene-biological process associations from curated gene annotations
Measurement: association by literature curation

Genes (12):
CNOT1 CNOT7 CNOT8 GTPBP1 KHSRP MOV10 PNPT1 PRR5L TTC5 UPF1 ZC3H12A ZC3HAV1
